microRNA set: UGT1A10
Species: Homo sapiens
Database: miEAA, NPInter mature

microRNAs (67):
- hsa-miR-1179
- hsa-miR-1203
- hsa-miR-122-3p
- hsa-miR-124-3p
- hsa-miR-1248
- hsa-miR-1249-3p
- hsa-miR-1262
- hsa-miR-1292-5p
- hsa-miR-1299
- hsa-miR-135a-5p
- hsa-miR-135b-3p
- hsa-miR-145-3p
- hsa-miR-148a-3p
- hsa-miR-148b-3p
- hsa-miR-152-3p
- hsa-miR-186-3p
- hsa-miR-18a-3p
- hsa-miR-18b-3p
- hsa-miR-198
- hsa-miR-199a-3p
- hsa-miR-199b-3p
- hsa-miR-21-3p
- hsa-miR-2115-3p
- hsa-miR-2117
- hsa-miR-214-3p
- hsa-miR-23a-3p
- hsa-miR-23b-3p
- hsa-miR-26b-3p
- hsa-miR-302b-3p
- hsa-miR-302d-3p
- hsa-miR-3125
- hsa-miR-3166
- hsa-miR-3169
- hsa-miR-3180-3p
- hsa-miR-330-3p
- hsa-miR-338-3p
- hsa-miR-33a-3p
- hsa-miR-33b-3p
- hsa-miR-375-3p
- hsa-miR-4252
- hsa-miR-4265
- hsa-miR-4273
- hsa-miR-4311
- hsa-miR-4322
- hsa-miR-4329
- hsa-miR-448
- hsa-miR-497-3p
- hsa-miR-506-3p
- hsa-miR-508-3p
- hsa-miR-515-3p
- hsa-miR-518c-3p
- hsa-miR-519e-3p
- hsa-miR-520d-3p
- hsa-miR-524-3p
- hsa-miR-548m
- hsa-miR-564
- hsa-miR-589-3p
- hsa-miR-607
- hsa-miR-624-3p
- hsa-miR-634
- hsa-miR-640
- hsa-miR-660-5p
- hsa-miR-664a-3p
- hsa-miR-761
- hsa-miR-766-3p
- hsa-miR-935
- hsa-miR-942-5p
